Organism: Candida albicans SC5314
Source: Gene Ontology annotations
Aspect: molecular function
Evidence codes: IBA biological aspect of ancestor

Genes annotated directly (1):
- CIT1: enables, IBA

GO term: citrate synthase activity
Catalysis of the reaction: acetyl-CoA + H2O + oxaloacetate = citrate + CoA.
Identifier: GO:0036440
Synonyms: citrate (Re)-synthase activity; citrate (Si)-synthase activity
Parent terms: is a acyltransferase activity, acyl groups converted into alkyl on transfer
